15136595-Table2
Homo sapiens, Harmonizome dataset GeneSigDB Published Gene Signatures

Study: PMID:15136595
Link: http://genesigdb.org/genesigdb/signaturedetail.jsp?signatureId=15136595-Table2
Set type: PubMedID
Association: gene-PubMedID associations by PubMedID of publication reporting gene signature
Measurement: association by data aggregation

Genes (35):
- ACLY (ATP citrate lyase)
- ANXA8 (annexin A8)
- APOE (apolipoprotein E)
- ATF5 (activating transcription factor 5)
- CCNL2 (cyclin L2)
- CREM (cAMP responsive element modulator)
- EFEMP1 (EGF-like fibulin extracellular matrix protein 1)
- ELOA (elongin A)
- EPB42 (erythrocyte membrane protein band 4.2)
- FAAH (fatty acid amide hydrolase)
- FCGR3A (Fc gamma receptor IIIa)
- GSR (glutathione-disulfide reductase)
- GTF2H3 (general transcription factor IIH subunit 3)
- JPT1 (Jupiter microtubule associated homolog 1)
- KPNA2 (karyopherin subunit alpha 2)
- KRT13 (keratin 13)
- MGST1 (microsomal glutathione S-transferase 1)
- NDP (norrin cystine knot growth factor NDP)
- NFAT5 (nuclear factor of activated T cells 5)
- NME1 (NME/NM23 nucleoside diphosphate kinase 1)
- NME2 (NME/NM23 nucleoside diphosphate kinase 2)
- PCDHB2 (protocadherin beta 2)
- PLD3 (phospholipase D family member 3)
- PRPSAP1 (phosphoribosyl pyrophosphate synthetase associated protein 1)
- PTPRC (protein tyrosine phosphatase receptor type C)
- RALGDS (ral guanine nucleotide dissociation stimulator)
- RTKN (rhotekin)
- SCARA3 (scavenger receptor class A member 3)
- SEC61A1 (SEC61 translocon subunit alpha 1)
- SLC35B1 (solute carrier family 35 member B1)
- SLC7A10 (solute carrier family 7 member 10)
- STOML1 (stomatin like 1)
- SURF4 (surfeit 4)
- TBPL1 (TATA-box binding protein like 1)
- TFRC (transferrin receptor)
